GO term: negative regulation of triglyceride biosynthetic process
Species: Bos taurus
Database: Gene Ontology annotations
Description: Any process that decreases the rate, frequency, or extent of triglyceride biosynthesis. Triglyceride biosynthesis is the collection of chemical reactions and pathways resulting in the formation of triglyceride, any triester of glycerol.
Identifier: GO:0010868
Synonyms: negative regulation of triacylglycerol biosynthetic process
Parent terms: is a regulation of triglyceride biosynthetic process; is a negative regulation of lipid biosynthetic process; is a negative regulation of triglyceride metabolic process
Regulates: negatively regulates triglyceride biosynthetic process
Aspect: biological process
Evidence codes: IEA electronic annotation; ISS sequence or structural similarity

Genes annotated directly (3):
- SIK1 (salt inducible kinase 1): involved in, IEA
- SIRT1 (sirtuin 1): involved in, IEA
- TMX1 (thioredoxin related transmembrane protein 1): involved in, ISS; IEA
